# positive regulation of atrial cardiac muscle cell action potential (GO:1903949)

Organism: Homo sapiens
Source: miEAA, GO Annotations indirect mature

microRNAs (2):
hsa-miR-1-3p, hsa-miR-335-5p
